Relations of Homo sapiens LPAL2 in MSigDB transcription factor motif sets, through Pathway Commons

LPAL2 has its expression controlled by HNF1A.